hsa-miR-1306-3p
Homo sapiens, DIANA-TarBase v9

Targets supported by Chimeric fragments (2):
- RNF169 (ring finger protein 169)
- CTTNBP2 (cortactin binding protein 2)

Targets supported by HITS-CLIP (14):
OSBP, BACH2, SLC7A1, ZBTB7A, KHSRP, UBE2O, COG4, NGEF, SYPL1, MED8, NEK6, ATP1A2, NOM1, CD34

Targets supported by HITS-CLIP, PAR-CLIP (2):
- NFIB (nuclear factor I B)
- SPTBN1 (spectrin beta, non-erythrocytic 1)

Targets supported by PAR-CLIP (95):
- ABCC4 (ATP binding cassette subfamily C member 4 (PEL blood group))
- AEBP2 (AE binding protein 2)
- AGO1 (argonaute RISC component 1)
- ASH1L (ASH1 like histone lysine methyltransferase)
- BBS10 (Bardet-Biedl syndrome 10)
- BCL2L11 (BCL2 like 11)
- BCORL1 (BCL6 corepressor like 1)
- BRPF3 (bromodomain and PHD finger containing 3)
- C2CD2L (C2CD2 like)
- CARM1 (coactivator associated arginine methyltransferase 1)
- CASP3 (caspase 3)
- CDKN1A (cyclin dependent kinase inhibitor 1A)
- CDYL (chromodomain Y like)
- CLTC (clathrin heavy chain)
- COPS2 (COP9 signalosome subunit 2)
- CREB1 (cAMP responsive element binding protein 1)
- DEDD (death effector domain containing)
- DEGS1 (delta 4-desaturase, sphingolipid 1)
- DHX15 (DEAH-box helicase 15)
- DUSP23 (dual specificity phosphatase 23)
- EP300 (EP300 lysine acetyltransferase)
- FLOT1 (flotillin 1)
- FRS2 (fibroblast growth factor receptor substrate 2)
- GATA6 (GATA binding protein 6)
- GDI1 (GDP dissociation inhibitor 1)
- GNAQ (G protein subunit alpha q)
- GYG1 (glycogenin 1)
- HIVEP1 (HIVEP zinc finger 1)
- HNRNPK (heterogeneous nuclear ribonucleoprotein K)
- HSD17B12 (hydroxysteroid 17-beta dehydrogenase 12)
- IRF2BP2 (interferon regulatory factor 2 binding protein 2)
- KMT2D (lysine methyltransferase 2D)
- KPNA2 (karyopherin subunit alpha 2)
- LGALS1 (galectin 1)
- LIPT1 (lipoyltransferase 1)
- MAP3K5 (mitogen-activated protein kinase kinase kinase 5)
- MBD6 (methyl-CpG binding domain protein 6)
- MOB4 (MOB family member 4, phocein)
- MSL1 (MSL complex subunit 1)
- MT-CO2 (mitochondrially encoded cytochrome c oxidase II)
- MT-CYB (mitochondrially encoded cytochrome b)
- MT-ND1 (mitochondrially encoded NADH dehydrogenase 1)
- MTA2 (metastasis associated 1 family member 2)
- MTMR4 (myotubularin related protein 4)
- MYO1C (myosin IC)
- MYO1D (myosin ID)
- NOTCH2 (notch receptor 2)
- OAZ1 (ornithine decarboxylase antizyme 1)
- PABPN1 (poly(A) binding protein nuclear 1)
- PDHB (pyruvate dehydrogenase E1 subunit beta)
- PHF19 (PHD finger protein 19)
- PHF20L1 (PHD finger protein 20 like 1)
- PIM3 (Pim-3 proto-oncogene, serine/threonine kinase)
- PLPP3 (phospholipid phosphatase 3)
- POLR1B (RNA polymerase I subunit B)
- PPIB (peptidylprolyl isomerase B)
- PPP1CC (protein phosphatase 1 catalytic subunit gamma)
- PROSER1 (proline and serine rich 1)
- PRPF40A (pre-mRNA processing factor 40A)
- PSMD8 (proteasome 26S subunit, non-ATPase 8)
- RAD21 (RAD21 cohesin complex component)
- RBM39 (RNA binding motif protein 39)
- REV3L (REV3 like, DNA directed polymerase zeta catalytic subunit)
- RNPEP (arginyl aminopeptidase)
- RNPS1 (RNA binding protein with serine rich domain 1)
- RPA1 (replication protein A1)
- RSBN1 (round spermatid basic protein 1)
- RUSF1 (RUS family member 1)
- SESN1 (sestrin 1)
- SHISA5 (shisa family member 5)
- SMC1A (structural maintenance of chromosomes 1A)
- SMIM13 (small integral membrane protein 13)
- STRAP (serine/threonine kinase receptor associated protein)
- TFAP2A (transcription factor AP-2 alpha)
- THAP1 (THAP domain containing 1)
- TLE4 (TLE family member 4, transcriptional corepressor)
- TMEM192 (transmembrane protein 192)
- TOP2A (DNA topoisomerase II alpha)
- TOPORS (TOP1 binding arginine/serine rich protein, E3 ubiquitin ligase)
- TP73 (tumor protein p73)
- TRMT10C (tRNA methyltransferase 10C, mitochondrial RNase P subunit)
- TXNRD1 (thioredoxin reductase 1)
- VCP (valosin containing protein)
- VEZF1 (vascular endothelial zinc finger 1)
- WDR33 (WD repeat domain 33)
- WDR5 (WD repeat domain 5)
- WRNIP1 (WRN helicase interacting protein 1)
- YIPF5 (Yip1 domain family member 5)
- YWHAE (tyrosine 3-monooxygenase/tryptophan 5-monooxygenase activation protein epsilon)
- YWHAQ (tyrosine 3-monooxygenase/tryptophan 5-monooxygenase activation protein theta)
- YWHAZ (tyrosine 3-monooxygenase/tryptophan 5-monooxygenase activation protein zeta)
- ZBED3 (zinc finger BED-type containing 3)
- ZEB2 (zinc finger E-box binding homeobox 2)
- ZNF791 (zinc finger protein 791)
- ZWILCH (zwilch kinetochore protein)
